Organism: Homo sapiens
Source: Harmonizome dataset Rummagene Transcription Factor Associations 2026
Set type: transcription factor
Association: gene-transcription factor associations from automated text-mining of biomedical literature
Measurement: association by text-mining

Genes (27):
SYT1, TARBP1, TBCCD1, TBK1, STK40, TAB1, TBC1D1, TBC1D2, TAL1, SUFU, TAC1, STMN1, TBX21, STK11, TAP1, STX1A, TBXA2R, STX16, TCEAL1, STUB1, STRADB, TACC1, TACC3, TAB3, SWAP70,
SYK, SUZ12

Gene list: PMC11648501-evcna-2-3-202-SupplementaryMaterials.pdf-58-STAT6_STAT6
Study: PMC11648501
